Organism: Homo sapiens
Source: Harmonizome dataset CTD Gene-Disease Associations
Set type: disease
Association: gene-disease associations by manual literature curation
Measurement: association by literature curation

Genes (90):
- GCG (glucagon)
- OXT (oxytocin/neurophysin I prepropeptide)
- FOS (Fos proto-oncogene, AP-1 transcription factor subunit)
- MAPK3 (mitogen-activated protein kinase 3)
- MAPK1 (mitogen-activated protein kinase 1)
- BDNF (brain derived neurotrophic factor)
- TNF (tumor necrosis factor)
- SLC22A2 (solute carrier family 22 member 2)
- TAC1 (tachykinin precursor 1)
- DRD2 (dopamine receptor D2)
- IL1B (interleukin 1 beta)
- POMC (proopiomelanocortin)
- PENK (proenkephalin)
- REN (renin)
- IL6 (interleukin 6)
- NPY (neuropeptide Y)
- PRL (prolactin)
- CRH (corticotropin releasing hormone)
- OPRM1 (opioid receptor mu 1)
- CASP3 (caspase 3)
- DRD1 (dopamine receptor D1)
- KCNH2 (potassium voltage-gated channel subfamily H member 2)
- BCL2 (BCL2 apoptosis regulator)
- CREB1 (cAMP responsive element binding protein 1)
- IL2 (interleukin 2)
- EDN1 (endothelin 1)
- AVP (arginine vasopressin)
- TH (tyrosine hydroxylase)
- CYP3A4 (cytochrome P450 family 3 subfamily A member 4)
- CXCL8 (C-X-C motif chemokine ligand 8)
- NOS2 (nitric oxide synthase 2)
- CALCA (calcitonin related polypeptide alpha)
- OPRK1 (opioid receptor kappa 1)
- NFKBIA (NFKB inhibitor alpha)
- KCNJ6 (potassium inwardly rectifying channel subfamily J member 6)
- CCL2 (C-C motif chemokine ligand 2)
- JUN (Jun proto-oncogene, AP-1 transcription factor subunit)
- LHB (luteinizing hormone subunit beta)
- BAX (BCL2 associated X, apoptosis regulator)
- NGF (nerve growth factor)
- CYP1A2 (cytochrome P450 family 1 subfamily A member 2)
- PDYN (prodynorphin)
- TP53 (tumor protein p53)
- CAT (catalase)
- IL10 (interleukin 10)
- CNR1 (cannabinoid receptor 1)
- AGT (angiotensinogen)
- GABRG2 (gamma-aminobutyric acid type A receptor subunit gamma2)
- MMP9 (matrix metallopeptidase 9)
- GFAP (glial fibrillary acidic protein)
- AKT1 (AKT serine/threonine kinase 1)
- OPRD1 (opioid receptor delta 1)
- PER1 (period circadian regulator 1)
- CACNA1I (calcium voltage-gated channel subunit alpha1 I)
- PLCB1 (phospholipase C beta 1)
- VEGFA (vascular endothelial growth factor A)
- PLAT (plasminogen activator, tissue type)
- GSK3B (glycogen synthase kinase 3 beta)
- CXCL1 (C-X-C motif chemokine ligand 1)
- FGF2 (fibroblast growth factor 2)
- CYP1A1 (cytochrome P450 family 1 subfamily A member 1)
- RELA (RELA proto-oncogene, NF-kB subunit)
- IL4 (interleukin 4)
- GABRB1 (gamma-aminobutyric acid type A receptor subunit beta1)
- NFKB1 (nuclear factor kappa B subunit 1)
- APP (amyloid beta precursor protein)
- F2 (coagulation factor II, thrombin)
- EGR1 (early growth response 1)
- FAS (Fas cell surface death receptor)
- GABRB3 (gamma-aminobutyric acid type A receptor subunit beta3)
- TRPV1 (transient receptor potential cation channel subfamily V member 1)
- SCG2 (secretogranin II)
- TRH (thyrotropin releasing hormone)
- CCND1 (cyclin D1)
- INS (insulin)
- SRC (SRC proto-oncogene, non-receptor tyrosine kinase)
- CCL5 (C-C motif chemokine ligand 5)
- SOD2 (superoxide dismutase 2)
- MPO (myeloperoxidase)
- MAP2K1 (mitogen-activated protein kinase kinase 1)
- GABRA1 (gamma-aminobutyric acid type A receptor subunit alpha1)
- CHRNA4 (cholinergic receptor nicotinic alpha 4 subunit)
- KCNJ3 (potassium inwardly rectifying channel subfamily J member 3)
- JUNB (JunB proto-oncogene, AP-1 transcription factor subunit)
- SELL (selectin L)
- KNG1 (kininogen 1)
- HDC (histidine decarboxylase)
- GABRB2 (gamma-aminobutyric acid type A receptor subunit beta2)
- NPPA (natriuretic peptide A)
- MMP2 (matrix metallopeptidase 2)

Set: Spasm
Link: http://ctdbase.org/detail.go?type=disease&acc=MESH:D013035
